Organism: Homo sapiens
Source: CellMarker 2.0
Tissue: Transformed artery
Condition: normal

Marker genes (1):
- SPINK2 (serine peptidase inhibitor Kazal type 2): experiment (PMID 31501518)

Cell type: Hematopoietic-related cell, Transformed artery
Papers: Tracing the first hematopoietic stem cell generation in human embryo by single-cell RNA sequencing. Cell research 2019 (PMID 31501518)
